Organism: Homo sapiens
Source: DGIdb

Targets (4):
- CYP1A2 (cytochrome P450 family 1 subfamily A member 2): DTC
- HTR2A (5-hydroxytryptamine receptor 2A): agonist; GuideToPharmacology
- HTR2B (5-hydroxytryptamine receptor 2B): agonist; GuideToPharmacology
- HTR2C (5-hydroxytryptamine receptor 2C): agonist; GuideToPharmacology

Compound: QUIPAZINE
